microRNA set: laminin binding
Species: Homo sapiens
Database: miEAA, miRPathDB GO Molecular function mature

microRNAs (1):
- hsa-miR-1-3p
